Organism: Mus musculus
Source: miEAA, miRWalk GO mature

microRNAs (4):
mmu-miR-27b-3p mmu-miR-142a-3p mmu-miR-128-3p mmu-miR-223-3p

microRNA set: GO0032966 negative regulation of collagen biosynthetic process
